Organism: Mus musculus
Source: miEAA, GO Annotations indirect mature

microRNAs (110):
- mmu-let-7b-5p
- mmu-miR-10a-5p
- mmu-miR-10b-5p
- mmu-miR-1187
- mmu-miR-1192
- mmu-miR-1195
- mmu-miR-1198-5p
- mmu-miR-124-3p
- mmu-miR-1264-3p
- mmu-miR-126a-3p
- mmu-miR-127-3p
- mmu-miR-128-3p
- mmu-miR-129-5p
- mmu-miR-132-3p
- mmu-miR-138-5p
- mmu-miR-139-5p
- mmu-miR-148a-3p
- mmu-miR-148b-3p
- mmu-miR-149-5p
- mmu-miR-152-3p
- mmu-miR-181a-5p
- mmu-miR-181b-5p
- mmu-miR-181c-5p
- mmu-miR-181d-5p
- mmu-miR-1843a-5p
- mmu-miR-1896
- mmu-miR-1b-5p
- mmu-miR-205-5p
- mmu-miR-212-3p
- mmu-miR-223-3p
- mmu-miR-24-3p
- mmu-miR-26a-5p
- mmu-miR-290a-5p
- mmu-miR-292a-5p
- mmu-miR-297a-5p
- mmu-miR-297b-3p
- mmu-miR-297b-5p
- mmu-miR-297c-5p
- mmu-miR-3059-5p
- mmu-miR-3064-5p
- mmu-miR-3073a-5p
- mmu-miR-3082-5p
- mmu-miR-3084-3p
- mmu-miR-3085-3p
- mmu-miR-3089-5p
- mmu-miR-3110-5p
- mmu-miR-328-3p
- mmu-miR-329-3p
- mmu-miR-337-3p
- mmu-miR-339-5p
- mmu-miR-340-5p
- mmu-miR-3470b
- mmu-miR-3473c
- mmu-miR-34a-5p
- mmu-miR-34b-5p
- mmu-miR-34c-5p
- mmu-miR-362-3p
- mmu-miR-376a-3p
- mmu-miR-452-3p
- mmu-miR-466a-3p
- mmu-miR-466a-5p
- mmu-miR-466b-3p
- mmu-miR-466c-3p
- mmu-miR-466d-3p
- mmu-miR-466d-5p
- mmu-miR-466e-3p
- mmu-miR-466e-5p
- mmu-miR-466f-3p
- mmu-miR-466h-5p
- mmu-miR-466i-3p
- mmu-miR-466i-5p
- mmu-miR-466j
- mmu-miR-466k
- mmu-miR-466l-5p
- mmu-miR-466m-3p
- mmu-miR-466m-5p
- mmu-miR-466n-3p
- mmu-miR-466n-5p
- mmu-miR-466o-3p
- mmu-miR-466p-3p
- mmu-miR-466p-5p
- mmu-miR-466q
- mmu-miR-467f
- mmu-miR-467g
- mmu-miR-495-3p
- mmu-miR-5101
- mmu-miR-5104
- mmu-miR-511-3p
- mmu-miR-5125
- mmu-miR-5135
- mmu-miR-541-5p
- mmu-miR-543-3p
- mmu-miR-582-3p
- mmu-miR-665-3p
- mmu-miR-669c-3p
- mmu-miR-669f-3p
- mmu-miR-669m-3p
- mmu-miR-669m-5p
- mmu-miR-6715-3p
- mmu-miR-6997-3p
- mmu-miR-712-5p
- mmu-miR-743a-3p
- mmu-miR-743b-3p
- mmu-miR-759
- mmu-miR-763
- mmu-miR-7b-5p
- mmu-miR-804
- mmu-miR-871-5p
- mmu-miR-881-3p
- mmu-miR-9-5p

microRNA set: replication fork (GO:0005657)
